Undifferentiated leukemia
Homo sapiens, Enrichr library DisGeNET

Set type: genes associated with a disease
Resource: https://www.disgenet.org

Genes (67):
ABCB1, ADA, ALOX15, BCL6, BCR, BMI1, CCR7, CD34, CD38, CD93, CD96, CNTNAP1, COMMD3-BMI1, CSF1R, CTSG, DNMT3B, EIF4E, EVPL, EZH2, F2R, FLT3, FOXM1, FUT1, GATA1, GATA2,
GLI2, HOXA9, IGHE, IL2RA, IL3, ISG20, ITGA2B, KDM1A, KDM5B, KDR, KLRC4-KLRK1, KLRK1, KMT2A, KRT7, LYL1, MBD2, MECOM, MEIS1, MIR126, NFKB1, NRAS, NUP214, PBX3, PMEL, PML,
PRKAA1, RELA, RUNX1, SALL4, SCLY, SETBP1, SNRPN, STAT5A, STAT5B, STIL, TAL1, TBC1D9, TBX1, TNFSF10, TP53, TSPAN3, VEGFA
